cerebellar granule cell differentiation
Danio rerio, ZFIN single-gene phenotypes, by affected structure or process

The process in which neuroblasts acquire specialized structural and/or functional features that characterize the mature cerebellar granule cell. Differentiation includes the processes involved in commitment of a neuroblast to a granule cell fate. A granule cell is a glutamatergic interneuron found in the cerebellar cortex.

Identifier: GO:0021707
Parent terms: is a cell differentiation in hindbrain; is a central nervous system neuron differentiation; is a glutamatergic neuron differentiation; part of cerebellar granular layer formation
Aspect: biological process

Genes whose perturbation gives this phenotype (3):
- arl13b (ARF like GTPase 13B): (decreased occurrence) arl13b<hi459Tg/hi459Tg> ZDB-PUB-200820-2; (decreased occurrence) arl13b<hi459Tg/hi459Tg>; nl1Tg ZDB-PUB-200820-2; (decreased occurrence) nl1Tg + MO1-arl13b ZDB-PUB-200820-2; 1 more
- atoh1c (atonal bHLH transcription factor 1c): (decreased process quality) atoh1c<fh367/fh367>; fh430Tg; s1999tTg ZDB-PUB-180321-2
- met (MET proto-oncogene, receptor tyrosine kinase): (disrupted) WT + MO1-met + MO6-met ZDB-PUB-090914-33
